Urinary Stress Incontinence
Homo sapiens, Harmonizome dataset DisGeNET Gene-Disease Associations

Link: https://www.disgenet.org/browser/0/1/0/C0042025
Set type: disease
Association: gene-disease associations curated from genetic association studies
Measurement: genetic association by data aggregation from genome-wide association and other genetic association studies

Genes (74):
A2M, ABCD1, ACOT7, ACTBL2, ACTG1, ACTG2, ADCYAP1, AQP2, AR, ARSA, ATF4, AWAT2, BCL2, BDNF, BGN, CAPN2, CAT, COL1A1, DCN, DDIT3, EIF1, ELN, ERAL1, ESR1, ESR2,
FBN1, FBN2, FHL5, FMOD, GABPA, GBA1, GPI, HSPA5, HTR2C, IGF1, ITGB1, KLK3, LOXL1, LTBP1, LTBP2, LTBP3, MAPK3, MET, MLST8, MMP1, MMP2, MMP9, MMRN1, MSTN, MYOM2,
NFE2L2, NGF, NOS1, NOS2, NOS3, PGC, PGPEP1, POPDC3, POTEM, PVR, SERPINA3, SERPINA5, SMAD3, SOD1, SP1, SUFU, TAB2, TGFB1, TIMP1, TIMP2, TIMP3, TNF, TWIST2, VIP
